microRNA set: Virion - Lyssavirus
Species: Mus musculus
Database: miEAA, KEGG mature

microRNAs (49):
mmu-miR-466l-5p, mmu-miR-210-3p, mmu-miR-25-3p, mmu-miR-24-3p, mmu-miR-1187, mmu-miR-139-5p, mmu-miR-363-3p, mmu-miR-297a-5p, mmu-miR-696, mmu-miR-324-3p, mmu-miR-5114, mmu-miR-466a-5p, mmu-miR-466p-5p, mmu-miR-3106-5p, mmu-miR-32-5p, mmu-miR-1968-5p, mmu-miR-30e-5p, mmu-miR-122-5p, mmu-miR-546, mmu-miR-329-3p, mmu-miR-466n-5p, mmu-miR-466i-3p, mmu-miR-194-5p, mmu-miR-466e-5p, mmu-miR-466i-5p,
mmu-miR-669m-5p, mmu-miR-3961, mmu-miR-92a-3p, mmu-miR-3475-3p, mmu-miR-3089-5p, mmu-miR-466h-5p, mmu-miR-1192, mmu-miR-5133, mmu-miR-493-3p, mmu-miR-3473c, mmu-miR-495-3p, mmu-miR-3102-5p, mmu-miR-741-3p, mmu-miR-362-3p, mmu-miR-297b-5p, mmu-miR-297c-5p, mmu-miR-466j, mmu-miR-466m-5p, mmu-miR-92b-3p, mmu-miR-17-5p, mmu-miR-367-3p, mmu-miR-466d-5p, mmu-miR-3065-5p, mmu-miR-466k
